PMC4965549-10.1074 M116.733733 jbc.M116.733733-2.xlsx-miR-30 Predicted Targets-Down 24H
Homo sapiens, Enrichr library Rummagene signatures

Study: PMC4965549
Set type: gene sets mined from supplementary tables of open-access papers
Resource: https://rummagene.com/

Labelled down (292):
LRATD1, VAT1L, PKNOX1, RASA1, HIP1, RSAD2, PLXNA2, EGFR, ZNF708, PSD3, PLPP6, PCDH9, EXOC6, TMTC3, STRIP1, ATOSA, NT5DC1, KATNBL1, SLC5A3, MARCKSL1, INSIG1, AR, TRPA1, UACA, UPRT,
CCDC14, ZNF726, FBXO21, ARHGAP29, FNDC3B, TRIM62, NAV3, NIPSNAP3A, CALHM5, LRRC8D, RAB4B, WDR47, DLGAP4, SNX29P2, TANGO6, MICAL1, TBC1D1, APBB2, ZNF260, TENT5C, LDLR, STXBP5, NLN, GBP1, EEF2K,
PTPN13, EPHB2, NRK, RALGAPB, HERC3, TMEM87B, NRBP1, NF1, DACT1, KLHL29, MAP3K12, PREPL, DTWD1, HS2ST1, PRDM1, RASGRP3, HIVEP1, FBXO28, PGM2, TMEM168, PRRG1, APBA1, DMXL2, SYNPO2, PPIP5K2,
PEX3, HYCC1, DCAF7, CACHD1, GBP2, VPS29, LIMCH1, FAM219A, HECW2, OPHN1, PDE5A, NOL4L, RPGRIP1L, WDFY2, AFF3, ST3GAL5, MON2, KLF10, RASAL2, PLEKHM3, PMPCB, TACR1, ABR, WDR36, CAVIN2,
PDE11A, GALNT10, STAG2, APAF1, DNAH5, ANGPT2, SEC24D, OXR1, ANO4, RPAP3, SNTB2, NAV1, H6PD, SOX4, ATP7A, PPP2R1B, SANBR, SLC4A7, HIPK2, ZNF716, C2CD2, CLCN5, DLL4, KIF3C, CAND1,
SCAMP1, JARID2, NALF1, GPR180, TTC28, GBP3, RAB3D, MYO18A, ZNF595, MED14, CLOCK, PPIL2, PPP1R12A, TRIM13, FKTN, XPO1, ANLN, PAG1, SSH2, TRAPPC14, STC1, ATP2B1, FANCF, TCAIM, ELFN2,
UFL1, GORASP2, NIPSNAP3B, TNKS, STX17, TOPBP1, AGO3, SMIM14, HCFC2, PDS5B, ITGA2, MGAT2, TEX2, ETNK1, SNAI2, GLRB, DIP2B, PHTF1, IL6ST, HECW1, KLHDC2, MAP9, STIM2, RAB10, MYO1E,
SH3TC2, BRWD3, CFDP1, HEATR5A, MTSS1, MRE11, CCDC142, LMO7, PM20D2, ZNF90, GPR155, NUDCD3, LRRC8C, LIFR, PLEKHG2, ATP11C, KIAA0513, TTC8, SLC39A11, PIK3CD, KLF12, AGL, ZNF732, ZDHHC21, RALGPS2,
PGM2L1, SOS1, ASCC3, SAP30BP, MAGI2, DDX60, FGD6, TBC1D24, ZCCHC24, DOCK4, FAM43A, PRR5L, DIPK1A, MCTP2, ZNF718, ATP11B, ANKRD52, TRIM44, CCN4, PPAT, TTLL7, ZNF117, TUBGCP5, RGL1, MARCHF4,
SNX29, GJA1, OSBPL8, ZNF490, PHLDB2, DIXDC1, RBM43, TRERF1, VPS53, MAN1A2, STAT2, CDK6, PITPNM2, DOCK10, ZFC3H1, IDH1, PML, WASHC4, CUL4B, MYD88, ZNF445, TRIM38, BAZ1A, MRTFB, TFB1M,
TMEM181, DOCK5, PARP9, MPI, VCL, KIF16B, RCOR1, TP53, WWTR1, CCDC186, ENC1, DENND4C, USO1, KATNAL1, CAT, MOB1B, PPP1R12B, GLCE, RAB3B, TP53INP2, SLC39A10, SSX2IP, METTL8, AFAP1L2, TOGARAM1,
NEK1, PDE6D, PGM1, DNMT3A, ZNF728, EPN2, EYA3, ERLEC1, DGKQ, DNAJC13, HDAC5, ATXN1, WDR7, NACC2, PDSS2, DHTKD1, BDKRB2
